# rubredoxin-NADP+ reductase activity

Organism: Pseudomonas aeruginosa PAO1
Source: Gene Ontology annotations
Aspect: molecular function
Evidence codes: IDA direct assay

Catalysis of the reaction: 2 reduced [rubredoxin] + NADP+ + H+ = 2 oxidized [rubredoxin] + NADPH.

Genes annotated directly (1):
- PA5349 (rubredoxin reductase): enables, IDA PMID:17636129

Identifier: GO:0015046
Parent terms: is a rubredoxin-NAD(P)H reductase activity
